interleukin-8-mediated signaling pathway
Bos taurus, Gene Ontology annotations

The series of molecular signals initiated by interleukin-8 binding to its receptor on the surface of a cell, and ending with the regulation of a downstream cellular process, e.g. transcription.

Identifier: GO:0038112
Synonyms: IL-8-mediated signaling pathway; interleukin-8-mediated signalling pathway
Parent terms: is a cytokine-mediated signaling pathway; part of cellular response to interleukin-8
Aspect: biological process
Evidence codes: IEA electronic annotation

Genes annotated directly: involved in, IEA (4):
RAF1, CXCL8, PIK3CA, GNAI1
